Organism: Homo sapiens
Source: Harmonizome dataset CCLE Cell Line Gene Mutation Profiles
Set type: cell line
Association: gene-cell line associations by mutation of gene in cell line
Measurement: gene mutation by hybrid capture sequencing

Genes (342):
AAK1, ABCA3, ABCC4, ABI1, ABL2, ACACB, ACVR1C, ACVR2A, ACVR2B, ACVRL1, ADAM17, ADAM28, ADAMTS20, ADGRB1, ADGRB3, AFDN, AFF3, AKAP12, AMER1, AMHR2, AMZ2, ANAPC5, ARHGEF10, ARHGEF7, ARID1A,
ASPH, ATM, ATP11A, BAX, BCKDK, BCL11A, BCL11B, BICRA, BIRC6, BMPR2, BRAF, BRCA2, BRD2, BRD3, BRSK2, BTG1, BTK, CACNB2, CARD10, CARD9, CASP8, CBL, CCDC6, CD40LG, CDK18,
CDKL5, CDKN1B, CHD1, CHD8, CHD9, CHIC2, CHL1, CIC, CIT, CLTCL1, COL14A1, COL1A1, COQ8A, CPAMD8, CREB3L2, CSF1R, CSF3R, CTBP2, CTDSPL, CTLA4, CTNNA2, CXCR4, CYP1B1, CYP2B6, DDX1,
DDX10, DFFB, DLC1, DMPK, DNAH8, DOCK3, DPYD, DST, DVL1, DYRK1B, EEF1D, EIF4G1, ELAVL1, ELK1, EP300, EPHA10, EPHA2, EPHA6, ERBB3, ERBB4, ERC1, ETV1, EXT2, F8, FANCF,
FANCM, FASN, FBN2, FER, FGFR3, FLI1, FLNA, FLNB, FLNC, FN1, FNBP1, GLI1, GLI2, GMPS, GNAS, GRAMD1B, GRIA3, GRK2, GTSE1, GUCY2C, HAPLN1, HCK, HDAC2, HDLBP, HEPH,
HERC2, HGF, HIF1A, HMMR, HNF1A, HNRNPA2B1, HRAS, IDH2, IGF1R, ILK, INHBA, INSR, IRS1, ITGA7, ITGAV, ITGB4, ITPR1, ITPR2, JAG2, JAK1, JAK2, JUN, KALRN, KAT6B, KDR,
KLK7, KMT2C, KSR2, LAMA1, LATS2, LCK, LDLR, LGR5, LIF, LMO2, LMTK1, LPP, LRP1, LRP2, LRRK1, LTK, MAF, MAML3, MAP2K5, MAP3K1, MAP3K12, MAP3K4, MAP3K5, MAP3K6, MAPKAPK3,
MAPKBP1, MCM3AP, MEF2A, MGA, MINK1, MKRN3, MN1, MPL, MSH2, MSH3, MSH5, MSH6, MST1R, MYC, MYH11, MYLK4, MYO3B, NACA, NCAM1, NCAPD3, NCKIPSD, NCOA3, NEK3, NEK9, NEXMIF,
NF2, NFATC1, NIN, NIPBL, NOS3, NOTCH1, NOTCH2, NPAP1, NPM1, NPR1, NPRL2, NR1H2, NR1H3, NRBP1, NTRK1, OBSCN, OMD, P4HB, PAK4, PAK6, PAPPA, PAX3, PAX5, PCM1, PDCD11,
PDE4DIP, PDGFRA, PDIK1L, PDK2, PHF3, PIK3C2G, PIK3R1, PIK3R4, PINK1, PIP4K2A, PLCB2, PLCG1, PLCG2, PLPP5, PMS1, POMK, PORCN, POU5F1B, PRKACG, PRKCE, PRKCG, PRKD3, PRKDC, PTEN, PTGS2,
PTPN22, PTPRT, PXK, RABEP1, RAC1, RAD21, RAD50, RAF1, RAPGEF2, RBL1, RGL2, RIMS2, ROBO1, ROBO2, ROCK2, ROR2, RPL22, RPS6KA3, RPS6KA4, RPS6KB1, RPTOR, SACS, SCYL2, SCYL3, SEMA3B,
SEMA5B, SEPTIN3, SMAD7, SMARCA4, SMURF2, SORL1, SOS1, SOX11, SP140, SPEG, SPEN, SPTAN1, SRF, STAC2, STAG3, STARD3, STAT5B, STK25, STK31, STK32B, STK4, STKLD1, STRADA, SULF1, TAB1,
TAF1L, TAOK2, TBX22, TENM1, TEX14, TFDP1, TFR2, TGFB3, TGFBR1, TGFBR2, TLN1, TMEM123, TMEM74, TNFRSF4, TNFRSF9, TNK2, TNNI3K, TNRC6B, TOP2B, TOPBP1, TP53, TP53BP1, TPM3, TRIB2, TRIM33,
TRIM42, TRIO, TTK, TTN, TXK, UBR5, UNC13C, VEGFC, WIF1, WNK2, WNK3, XIAP, XPA, XPO4, ZAP70, ZMYM2, ZNF423

Gene set: RL952
